retinol transmembrane transporter activity
Gallus gallus, Gene Ontology annotations

Enables the transfer of retinol from one side of a membrane to the other. Retinol is vitamin A1, 2,6,6-trimethyl-1-(9'-hydroxy-3',7'-dimethylnona-1',3',5',7'-tetraenyl)cyclohex-1-ene, one of the three components that makes up vitamin A.

Identifier: GO:0034632
Synonyms: vitamin A1 transporter activity
Parent terms: is a alcohol transmembrane transporter activity; is a vitamin transmembrane transporter activity; is a lipid transmembrane transporter activity
Aspect: molecular function
Evidence codes: IC inferred by curator; IEA electronic annotation

Genes annotated directly (3):
- RBP4 (retinol binding protein 4): enables, IC PMID:7548118; IEA
- RBP4L (retinol binding protein 4 like): enables, IEA
- STRA6 (stimulated by retinoic acid 6): enables, IEA
